Organism: Homo sapiens
Source: miEAA, miRPathDB Reactome mature

microRNAs (9):
hsa-miR-155-5p, hsa-miR-16-5p, hsa-miR-193b-3p, hsa-miR-323b-3p, hsa-miR-324-5p, hsa-miR-331-3p, hsa-miR-4506, hsa-miR-484, hsa-miR-92a-3p

microRNA set: tRNA Aminoacylation
